Organism: Homo sapiens
Source: Gene Ontology annotations
Aspect: cellular component
Evidence codes: IBA biological aspect of ancestor; IDA direct assay; IPI physical interaction

Genes annotated directly (5):
- DEPDC5: part of, IPI PMID:25263562; IDA (has input RRAGA; part of negative regulation of TORC1 signaling) PMID:29590090; IDA (has input RRAGA; part of negative regulation of TORC1 signaling) PMID:35338845; IBA
- NPRL2: part of, IPI PMID:25263562; IDA (has input RRAGA; part of negative regulation of TORC1 signaling) PMID:29590090; IDA (has input RRAGA; part of negative regulation of TORC1 signaling) PMID:35338845; IBA
- NPRL3: part of, IPI PMID:25263562; IDA (has input RRAGA; part of negative regulation of TORC1 signaling) PMID:29590090; IDA (has input RRAGA; part of negative regulation of TORC1 signaling) PMID:35338845; IBA
- RRAGA (Ras related GTP binding A): colocalizes with, IDA PMID:25936802
- SZT2 (SZT2 subunit of KICSTOR complex): colocalizes with, IDA PMID:28199306; IDA PMID:28199315

GO term: GATOR1 complex
A GTPase-activating protein (GAP) complex that regulates TORC1 signaling by interacting with the Rag GTPase. In human, the GATOR1 complex consists of DEPDC5, NPRL2, and NPRL3. In S. cerevisiae, this complex is referred to as SEACIT and contains the Iml1p, Npr2p, and Npr3p proteins.
Identifier: GO:1990130
Synonyms: IML1 complex; SEACIT complex
Parent terms: is a protein-containing complex; part of Seh1-associated complex
